# P00041 Metabotropic glutamate receptor group I pathway

Organism: Rattus norvegicus
Source: miEAA, miRWalk Pathways mature

microRNAs (1):
rno-miR-132-3p
